Organism: Homo sapiens
Source: DSigDB
Evidence: approved drug, ChEMBL activity

Targets (16):
- POLK (DNA polymerase kappa): Potency 2818.4 nM
- THRB (thyroid hormone receptor beta): Potency 15848.9 nM
- HIF1A (hypoxia inducible factor 1 subunit alpha): Potency 7943.3 nM
- POLH (DNA polymerase eta): Potency 3981.1 nM
- BAZ2B (bromodomain adjacent to zinc finger domain 2B): Potency 2818.4 nM
- KDM4A (lysine demethylase 4A): Potency 1412.5 nM
- SOD1 (superoxide dismutase 1)
- APEX1 (apurinic/apyrimidinic endodeoxyribonuclease 1): Potency 7943.3 nM
- EHMT2 (euchromatic histone lysine methyltransferase 2): Potency 11220.2 nM
- KAT2A (lysine acetyltransferase 2A): Potency 28183.8 nM
- POLB (DNA polymerase beta): Potency 2818.4 nM
- GLS (glutaminase): Potency 7079.5 nM
- RECQL (RecQ like helicase): Potency 11220.2 nM
- MAPT (microtubule associated protein tau): Potency 6309.6 nM; Potency 11220.2 nM
- WRN (WRN RecQ like helicase): Potency 19952.6 nM
- CBX1 (chromobox 1): Potency 3981.1 nM

Compound: oxytetracycline
